PMC5927328-NIHMS77085-supplement-Table S4.xlsx-Table S4A LPS Induced Genes GO-Unnamed 14 IRF6
Homo sapiens, Enrichr library Rummagene transcription factors

Study: PMC5927328
Set type: gene sets mined from supplementary tables of open-access papers
Resource: https://rummagene.com/

Genes (1481):
A1BG, ABCB10, ABCB4, ABCD3, ABHD10, ABHD12, ABHD14B, ABHD2, ABHD3, ABI3, ACAA2, ACAD8, ACADM, ACADS, ACADVL, ACBD5, ACP2, ACP5, ACSS2, ACTR5, ACTR6, ADAM15, ADAM9, ADAP2, ADCK5,
ADO, ADORA3, AGO1, AGPAT2, AGPAT5, AHCY, AHCYL2, AIF1, AIP, AKAP1, AKAP11, AKAP13, AKNA, AKR7A2, AKR7A3, AKR7L, ALAS1, ALDH16A1, ALDH18A1, ALDH2, ALDH3A2, ALG12, ALG3, ALG6, ALKBH4,
ALOX5, AMPD2, ANAPC16, ANGEL1, ANKH, ANKMY1, ANKMY2, ANKRD13D, ANKRD44, ANKRD50, ANKS1A, ANKZF1, ANP32A, ANP32CP, ANPEP, ANTKMT, ANXA1, ANXA4, AP1S1, AP2S1, AP3M2, AP5M1, APBB3, APEH, APEX1,
APH1B, APMAP, APOC1, APOE, ARAP3, ARHGAP18, ARHGAP19, ARHGAP25, ARHGAP30, ARHGAP35, ARHGAP45, ARHGAP9, ARHGEF40, ARHGEF6, ARL3, ARL4C, ARL6IP5, ARMC6, ARRB2, ARRDC2, ARV1, ASB13, ATF5, ATG16L2, ATG4A,
ATM, ATOSA, ATOSB, ATP5F1A, ATP5MC3, ATP5PF, ATP6V1A, ATP8B4, ATPSCKMT, AUH, AVEN, AVPI1, BABAM1, BAD, BAIAP2, BAK1, BAZ1B, BIN1, BLOC1S1, BLTP2, BLVRB, BMF, BMI1, BMPR2, BOLA3,
BORCS6, BPGM, BPNT1, BRCC3, BRMS1L, BSG, BTRC, C1GALT1C1, C1QA, C2CD2, C2CD2L, C3AR1, C5AR1, C5AR2, CAB39L, CABIN1, CACUL1, CACYBP, CALCOCO1, CALHM2, CALM2, CAMK1, CAMK2D, CAMKK1, CAMSAP2,
CAPN1, CARD9, CARM1, CASD1, CASP2, CASS4, CAT, CATSPER1, CAVIN1, CBLB, CBR1, CBX1, CCDC107, CCDC112, CCDC127, CCDC25, CCDC28A, CCDC43, CCDC6, CCDC61, CCDC71L, CCDC97, CCNG2, CCP110, CCPG1,
CCR1, CCR2, CD101, CD14, CD180, CD300A, CD300C, CD300E, CD300LB, CD300LF, CD36, CD37, CD46, CD52, CD84, CD86, CD9, CD93, CDC25B, CDC40, CDC42EP4, CDCA4, CDIPT, CDK19, CDK9,
CDPF1, CEBPA, CEBPD, CELF2, CEP170B, CEP290, CEP76, CEP85, CEP89, CETN3, CFAP298, CHCHD10, CHCHD4, CHD7, CHID1, CHST11, CHSY1, CIAO2A, CIITA, CIPC, CISD1, CISD2, CISD3, CIZ1, CKAP2,
CKAP5, CKLF, CKS1B, CLCN5, CLEC4A, CLMN, CLN5, CLPP, CLPX, CMKLR1, CMTM1, CMTM7, CNBD1, CNDP2, CNNM3, CNOT12, CNPY3, COA3, COA4, COA7, COG6, COL7A1, COLGALT1, COMMD3, COMMD3-BMI1,
COMMD8, COMMD9, COMT, COPG2, COPRS, COQ8A, COQ9, CORO1A, CORO1B, COTL1, COX14, COX5B, CPAP, CPNE2, CPOX, CPPED1, CPSF1, CREB3, CRELD1, CRYBG3, CRYL1, CSF1R, CSRP1, CST3, CSTF2,
CTDSP2, CTNNAL1, CTSB, CTSD, CTSH, CTSK, CTU1, CTU2, CUEDC2, CUTC, CWF19L2, CXCL16, CXCR4, CXXC1, CXXC5, CYBC1, CYP1B1, CYP27A1, CYP2R1, CYTH4, CYTIP, DAB2, DARS2, DAW1, DAXX,
DCSTAMP, DCTN1, DCTPP1, DCXR, DDAH2, DDI2, DDOST, DDRGK1, DDX23, DDX31, DEDD2, DEF8, DENND11, DENND1B, DERA, DEXI, DGAT2, DGCR6, DGCR6L, DGKA, DGKQ, DHRS4, DHRS4L1, DHRS4L2, DHRS9,
DLAT, DMAC1, DNAJC13, DNAJC19, DNAL4, DNASE1L1, DNASE2, DNMBP, DNMT1, DOCK10, DOK1, DOK2, DOLPP1, DPAGT1, DPEP2, DPH2, DPP3, DPP7, DPY30, DRAM2, DRAP1, DRC4, DSN1, DTX4, DTYMK,
DUSP14, DUSP23, DUSP28, DUSP6, DYNLT5, DYRK2, EBAG9, EBP, ECE2, ECH1, ECHS1, ECI1, ECI2, EDNRB, EEF2KMT, EEIG2, EEPD1, EFNA4, EGR2, EID1, EIF2B3, EIF4B, EIPR1, ELAC2, ELMO2,
ELOF1, ELP1, EMC10, EMP1, EMP3, ENC1, ENKD1, ENOX2, EPB41, EPHA1, EPHB2, EPRS1, ERF, ERMP1, ERP29, ESYT1, ETFB, EVI2A, EVI2B, EVL, EXD2, EXOSC5, EXT2, EZR, FABP4,
FABP5, FABP5P3, FADD, FAHD1, FAHD2A, FAHD2B, FAM13A, FAM162A, FAM168A, FAM174A, FAM20C, FAM234A, FAM78A, FAM86B1, FAM86B2, FAN1, FBLN5, FBP1, FBXL19, FBXL6, FBXO25, FBXO38, FCGR1A, FCGR1BP, FCGR3A,
FCGR3B, FCGRT, FCN1, FCN2, FDX2, FECH, FES, FGD3, FGFRL1, FHL3, FHOD1, FIG4, FKBP4, FKBPL, FLNB, FLRT2, FLVCR2, FLYWCH2, FN1, FN3KRP, FOS, FOSL2, FOXO4, FPGT, FPR1,
FPR2, FPR3, FRAT1, FRAT2, FUCA1, FUCA2, FUOM, G6PD, GAB3, GABARAPL1, GABARAPL3, GALK1, GAPT, GART, GASK1B, GBA1, GCDH, GCHFR, GDAP1, GDE1, GDPGP1, GFOD2, GFUS, GGA2, GGACT,
GGCT, GHRL, GIT1, GLB1, GLRX, GLRX2, GLRX5, GLT8D1, GLTPD2, GLUL, GMPR2, GNAI2, GNB1L, GOLM2, GOT1, GPI, GPN3, GPR160, GPR162, GPR18, GPR183, GPR35, GPR65, GPR68, GPRIN3,
GPX7, GRAMD4, GREM1, GRK2, GRK6, GRN, GSN, GSTP1, GSTZ1, GTF3A, GTPBP6, GZF1, H1-4, H2AC21, H4C1, H4C11, H4C12, H4C13, H4C14, H4C15, H4C16, H4C2, H4C3, H4C4, H4C5,
H4C6, H4C8, H4C9, HACL2, HADHB, HAGH, HAL, HAUS2, HAUS8, HAVCR2, HBEGF, HCFC1R1, HDAC5, HDDC2, HDHD5, HEATR3, HEATR5A, HENMT1, HEXB, HHEX, HINT3, HIRIP3, HK1, HK3, HLA-DMB,
HLCS, HMGA1, HMGB2, HMOX1, HMOX2, HOMER2, HOMER3, HPS3, HPSE, HRAS, HS2ST1, HS3ST1, HSD17B1, HSD17B11, HSD3B7, HSDL2, HSPB1, HTRA1, HTRA2, HYAL2, IARS2, ICMT, IDE, IDH1, IDH2,
IDS, IER5L, IFFO1, IFI30, IFNGR1, IFRD2, IFT27, IFT52, IFT88, IGFLR1, IKBIP, IL13RA1, IL16, IL1R2, IL21R, IL27RA, IL36R, IMP3, IMPA2, INCENP, ING4, INO80E, INPP4A, INPP5D, INSR,
INSYN2B, INTS9, INVS, IPMK, IQCE, IQSEC1, IRF2BP1, IRF2BP2, IRF3, IRGQ, ISCA2, ISCU, ISOC2, ITGA4, ITGAE, ITGAL, ITGAM, ITGB2, ITGB7, ITPA, JADE1, JAKMIP2, JAML, JDP2, JMJD1C,
JMY, JUN, KCNAB2, KCNE3, KCNJ15, KCNK13, KCTD11, KCTD17, KDELR1, KDM3A, KHDRBS3, KIAA0513, KIAA0930, KIF13A, KIF1C, KLF11, KLF9, KLHDC3, KNOP1, KNSTRN, KRI1, L3MBTL3, LACTB2, LAGE3, LAMTOR2,
LAMTOR4, LARS2, LASP1, LAT2, LDAH, LDB1, LDHA, LFNG, LGALS9, LGALS9B, LGALS9C, LIMD2, LIMK1, LINGO3, LMAN2L, LMBRD1, LMNA, LMO2, LMTK1, LNPEP, LONP1, LONRF3, LOXL3, LPAR3, LPAR6,
LPCAT4, LRFN4, LRG1, LRPAP1, LRRC25, LRRC4, LRRC75A, LRRK2, LSM2, LSM3, LSM4, LSM6, LSP1, LTA4H, LTB4R, LTBP2, LY86, LYL1, LYZ, LZTR1, LZTS2, MACROD1, MAF, MAFB, MALT1,
MAN1B1, MAN2A2, MANEA, MAP3K14, MAP3K2, MAP3K3, MAP4K3, MAPK14, MAPK8IP3, MAPKAPK3, MARCKSL1, MARS2, MAZ, MBD3, MBOAT7, MBP, MCEMP1, MCM3, MCM5, MCRIP2, MCUB, MDH1, ME1, ME3, MEA1,
MED22, MED25, MEF2C, MEN1, MERTK, METTL17, METTL18, METTL26, METTL5, MFN1, MFNG, MFSD12, MFSD6, MGAT4A, MGME1, MICA, MICB, MID1IP1, MIIP, MIMS2, MINDY2, MIS18BP1, MITF, MKKS, MLEC,
MMP9, MOB3A, MOCS2, MOGS, MON1A, MORN2, MOSPD1, MPC1, MPEG1, MPG, MPHOSPH10, MPV17L2, MR1, MRAS, MRE11, MRFAP1, MRFAP1L1, MRM2, MRPL1, MRPL11, MRPL16, MRPL17, MRPL19, MRPL34, MRPL35,
MRPL4, MRPL40, MRPL41, MRPL54, MRPL55, MRPL58, MRPS12, MRPS23, MRPS26, MRPS34, MRPS35, MRTFB, MS4A4A, MS4A4E, MSR1, MSRB2, MTCH2, MTERF3, MTFMT, MTIF3, MTMR11, MTX1, MTX2, MXI1, MYG1,
MYO1F, MYO9A, MZT1, NAAA, NAB2, NAGA, NAGLU, NAIP, NARS1, NARS2, NASP, NAXE, NCDN, NCEH1, NCK1, NCKAP1L, NCKIPSD, NCLN, NCS1, NDST1, NDUFA2, NDUFA8, NDUFAF1, NDUFAF4, NDUFB10,
NDUFB3, NDUFB5, NDUFB6, NDUFB7, NDUFB8, NDUFS8, NDUFV1, NECAB3, NFS1, NFU1, NFXL1, NHERF2, NHLRC3, NIBAN2, NIF3L1, NISCH, NLRC4, NLRP1, NLRP12, NME3, NMT1, NOD2, NOMO1, NOMO2, NOMO3,
NOP2, NOP56, NOP9, NPAT, NPHP4, NPL, NPRL2, NR2C2AP, NRG1, NRROS, NSDHL, NSL1, NSMCE4A, NT5DC2, NTAN1, NTPCR, NUCB1, NUCKS1, NUDCD1, NUDT1, NUDT14, NUDT16, NUDT16L1, NUDT5, NUMA1,
NUP210, NUP214, NUP85, NXT1, OGFOD3, OGG1, OLR1, OR9A4, ORAI2, ORAI3, OSBPL5, OSGEP, OTUD6B, OTULINL, OXSM, P2RX1, PACS2, PAGR1, PAK1, PAPSS1, PARG, PARP1, PARVG, PCCB, PCMTD2,
PCNA, PDCD11, PDCD4, PDCL3, PDE6D, PDGFRB, PDHB, PDK4, PDZD11, PEBP1, PELI3, PER1, PET117, PEX11B, PEX19, PEX2, PFAS, PFDN1, PFDN6, PFKFB2, PFKFB4, PFKP, PGAP3, PGM2, PHB1,
PHC2, PHF23, PHLDA1, PHLDB3, PHOSPHO1, PHPT1, PIAS4, PIGC, PIGN, PIGQ, PIH1D1, PIK3CG, PIK3R2, PINK1, PINX1, PITPNM1, PJA1, PKN1, PLB1, PLBD1, PLCB3, PLD4, PLEKHA2, PLIN2, PLOD3,
PLP2, PMVK, PNPLA6, PNPO, POGLUT1, POLD1, POLG2, POLR1E, POLR2H, POLR2I, POLR3GL, POLR3H, POLRMT, POP7, PPARG, PPCS, PPIP5K2, PPM1F, PPM1M, PPME1, PPP1R7, PPP2R5D, PPP5C, PPT1, PRADC1,
PRCP, PRDM1, PRDX3, PRDX5, PRKDC, PRMT1, PRMT5, PRMT7, PRMT9, PRNP, PROC, PROCR, PRPS1, PRPS2, PSMG1, PSTPIP1, PTDSS2, PTER, PTGES2, PTGFRN, PTPRE, PTPRO, PUS7, PUS7L, PUSL1,
PVR, PWWP2B, PXK, PXN, PYCARD, PYGO2, QSOX1, R3HCC1, RAB11FIP4, RAB26, RAB34, RAB40C, RAB5IF, RACGAP1, RAD51C, RAI14, RANBP6, RANGRF, RAP1GDS1, RAP2A, RAP2B, RARA, RARG, RASA3, RASAL1,
RASAL2, RASAL3, RASSF1, RASSF2, RASSF7, RBBP9, RBFA, RBL2, RBM45, RBM4B, RBPJ, RCBTB2, RCN2, RDH14, REEP3, REEP4, REEP5, RELT, REPIN1, RETSAT, REX1BD, REXO2, REXO4, RFK, RFNG,
RFX2, RFXANK, RGCC, RGS12, RGS13, RGS19, RHOBTB2, RIN1, RIOX2, RIPK3, RITA1, RMDN3, RMND5A, RNASE2, RNASE3, RNASE6, RNASEH2A, RNF130, RNF135, RNF166, RNF168, RNF187, RNF20, RNF5, RNPEP,
RPA2, RPA3, RPE, RPEL1, RPP40, RPS27L, RPS6KA1, RPS6KA4, RPS6KA5, RPUSD1, RRAS, RRM1, RRM2B, RRP12, RRP1B, RRP9, RRS1, RSAD1, RSBN1L, RSPH3, RTCA, RTN1, RUNX3, RUSC1, RUVBL2,
RWDD4, RXRA, S100A2, S100A4, S100A8, S1PR3, S1PR4, SACK1G, SAE1, SAMD1, SAMM50, SAP30, SARAF, SARNP, SASH3, SATB1, SCAMP3, SCARB2, SCCPDH, SCD, SCPEP1, SCRN3, SCRT2, SDC2, SDHAF1,
SEC14L2, SEC22C, SECTM1, SELENOW, SELL, SEMA6B, SERPINE1, SESN1, SETD7, SFXN4, SH2B2, SH2D3C, SH3GLB2, SH3PXD2B, SH3RF1, SH3TC1, SHISAL2A, SIGIRR, SIGMAR1, SIL1, SIPA1, SIPA1L2, SIVA1, SKIC3, SLAMF8,
SLC12A4, SLC12A6, SLC13A4, SLC16A3, SLC17A9, SLC22A4, SLC22A5, SLC23A2, SLC25A11, SLC25A14, SLC25A19, SLC25A20, SLC25A38, SLC25A43, SLC25A46, SLC26A6, SLC27A3, SLC27A4, SLC2A13, SLC2A8, SLC31A1, SLC35A1, SLC35B4, SLC35E4, SLC37A2,
SLC49A4, SLC4A7, SLC66A3, SLC67A2, SLC71A2, SLC8B1, SLC9D1, SMAD3, SMAP2, SMARCA2, SMC2, SMIM13, SMIM15, SMYD5, SNAI3, SNAPC2, SNAPC3, SNAPC4, SNAPC5, SNRNP25, SNRPC, SNTB2, SNX2, SNX20, SNX24,
SNX30, SOCS6, SORD, SORL1, SPATA2L, SPDYA, SPINT1, SPOPL, SPR, SPRED1, SPRY2, SPSB2, SPTBN1, SQLE, SRD5A3, SSBP4, SSH3, SSNA1, ST14, ST3GAL5, STAB1, STARD5, STARD7, STIMATE, STK11,
STK24, STK32C, STK38L, STRADB, STUB1, STX18, STX1A, STX6, STX7, STXBP1, SUCLA2, SUMF2, SURF6, SYNE3, SYNGR2, SYNJ1, SYNJ2BP, TAB1, TAF5, TAPBPL, TARBP2, TASL, TBC1D10C, TBCB, TBCE,
TBKBP1, TBL2, TBXAS1, TCAIM, TCEAL3, TCEAL5, TCEAL9, TCP11L2, TCTN3, TDP1, TEC, TEKTIP1, TESC, TEX2, TEX264, TFPT, TGFA, TGFBI, TGFBR2, TGFBRAP1, THAP11, THBD, THEMIS2, THOP1, THUMPD2,
THYN1, TIAM1, TIGAR, TIMCC, TIMM21, TIPE1, TIPE2, TK2, TLE3, TLE4, TLE5, TLR1, TLR6, TM6SF1, TMC6, TMED3, TMED8, TMEM101, TMEM102, TMEM106B, TMEM109, TMEM126B, TMEM129, TMEM141, TMEM147,
TMEM14B, TMEM14C, TMEM14DP, TMEM14EP, TMEM150A, TMEM158, TMEM160, TMEM170B, TMEM176A, TMEM176B, TMEM192, TMEM218, TMEM250, TMEM256, TMEM273, TMEM51, TMEM52B, TMEM59, TMEM63A, TMEM70, TMEM86A, TMEM94, TMTC3, TMUB1, TNFRSF10A,
TNFRSF10B, TNFRSF10C, TNFRSF10D, TNFRSF12A, TNFRSF1A, TNFSF13, TNNI2, TNS1, TOM1L2, TOMM40, TOMM40L, TOR2A, TP53I11, TPGS1, TPI1, TPRG1, TRABD, TRAF3IP3, TRAK2, TRAP1, TRAPPC2L, TRAPPC5, TRMT1L, TRPS1, TRUB1,
TRUB2, TSLIG3A, TSPAN17, TSPAN3, TSPAN4, TSPO, TSR2, TSR3, TSTD1, TTC1, TTC13, TTC3, TTC5, TTC7A, TTLL12, TUBA1A, TUBA1B, TUBG1, TULP3, TULP4, TWF2, TXNIP, TYW2, UAP1L1, UBAC1,
UBASH3B, UBE2R2, UBL7, UBQLN4, UBTD1, UBTF, UBXN2B, UCK2, UFSP2, ULK1, ULK3, UNC119B, UNG, UPF3B, UQCC2, UROD, UROS, USF1, USP21, USP3, USP30, USP5, USP6NL, VAMP5, VAMP8,
VASH1, VAV3, VCAN, VDR, VEGFA, VEGFB, VMA22, VMO1, VPS26B, VPS45, VPS50, VRK2, VSIG4, VWF, WAS, WASHC2A, WASHC2C, WDR12, WDR36, WDR46, WDR81, WDR89, WDR91, WDTC1, XPO7,
XRCC1, XYLT1, YAE1, YDJC, YEATS4, YIPF2, YPEL3, YPEL4, ZBED5, ZBTB1, ZBTB47, ZBTB48, ZBTB7B, ZBTB9, ZCRB1, ZDHHC12, ZDHHC13, ZDHHC16, ZDHHC23, ZDHHC24, ZDHHC7, ZDHHC9, ZEB2, ZFAND2B, ZFP36L1,
ZMIZ1, ZMYND15, ZMYND19, ZNF124, ZNF136, ZNF174, ZNF184, ZNF219, ZNF25, ZNF32, ZNF324, ZNF324B, ZNF366, ZNF383, ZNF420, ZNF428, ZNF473, ZNF511, ZNF516, ZNF524, ZNF646, ZNF653, ZNF668, ZNF670, ZNF692,
ZNF740, ZNF768, ZNF790, ZNF879, ZNF880, ZYG11B
